Organism: Homo sapiens
Source: Enrichr library Rummagene signatures
Set type: gene sets mined from supplementary tables of open-access papers
Resource: https://rummagene.com/

Labelled up (263):
BAX RNF213 APOBEC3G CNP ATP5PF IL4I1 KCNJ9 PSME2 OAS2 MBD3 GZMB SPTSSA C4B_2 PCED1A STEAP1B NCLN SCN1B NDUFB6 LGALS9C DNTTIP1 ANTKMT DYNLT1 ITPA SIGLEC24P H3C14
NACC1 SLAMF7 COL7A1 ISG15 CTSL H2BC11 TAP2 PTX3 RIGI APOL2 TWIST1 IFITM3 PARP12 IFI27 PCOLCE SERPINF1 SLX9 RPS27L ERCC8 APOBEC3F SOD3 MFSD12 FBLIM1 GLMP UBE2S
TMEM63A MAFA RBCK1 SLC17A9 SH3PXD2B H3C15 METRNL LAIR1 OLFML2B H2BC5 H2AC7 SCAF1 APOL1 AKR1C1 PSMA3 COMP CRAT PDPN H3C13 H2AC8 MX2 CXCL12 PSMB9 TRIM56 CXCL11
PGAM2 LYPLA2 AKR1C2 LY6E ABHD17A TBCA PI15 CTSH PARP9 FKBP10 PDLIM7 APOBEC3H C2 CARM1 SPON2 MAFB RARRES1 IP6K2 CTSV BOLA2 GALK1 STAT2 AKR1C3 BOLA2B OAS3
CCL5 CBR1 PML UBE2L6 EMILIN1 AKR1C4 TRAFD1 TIMP1 SP110 GZMA H2BC13 SCO2 MIA NAGLU FHL2 CFB MXRA8 COL27A1 GAL3ST2 COL3A1 CCL8 LUM BST2 CTSC PSMB10
DCAF15 SLC15A3 HSD17B1 PYHIN1 ANGPTL4 NLRC5 ADPGK RAB3IL1 PAPLN LGALS3BP CPT2 UBE2L3 NIPSNAP1 GSTM4 EGFL6 CERCAM TAP1 SECTM1 ATOX1 GBP2 DRAP1 COL1A2 FAHD2B IFI27L1 IDO1
RSAD2 COL5A1 NDUFS5 TAPBP B3GAT3 EIF2AK2 STEAP1 LAIR2 MX1 APOBEC3B MCRIP2 COL15A1 STAT1 OAS1 ATP5PD MMP2 MGST1 C1R DDB2 RCAN1 H3C2 SAA1 IFIH1 TNFAIP6 CORO1A
IGF1 TLR2 GBP3 ACHE IFI44 UBE2L5 CD248 LAMTOR2 IFI27L2 IRF4 GRK6 AKAP17A CCN4 LGALS9 CMPK2 GPC1 EPN1 C4A GZMH BAHCC1 NMI IRF7 LGALS9B IFIT3 SPATA2L
PRRX1 CYP1B1 IRF9 COL5A2 CPSF3 MIF H2BC18 CNIH4 IL18BP IFITM1 DEAF1 SHFL H1-5 SIGLEC1 CCL19 IL1R2 IFI35 VDR SNX6 EPSTI1 CCND1 ATP13A1 GBP1 STRA6 P2RY6
LAP3 PTAFR H2AC4 MNDA C4B TSKU PSMA4 REEP4 TYMP ID1 HCST GBP5 MLYCD XAF1 CHPF APOBEC3D NNMT SIGLECL1 SLC4A1 DNAJC15 PSMB8 SNED1 BBLN IFI44L AKAP17BP
RAC2 C1GALT1C1 FAM20C COL1A1 SLAMF8 IDH2 PARP14 SAA2 APBA2 SERPINE2 RRM2 FAHD2A CLMP

Set: PMC7924267-media-7.xlsx-WTA Syto13 Alveolar up-Unnamed 0
Study: PMC7924267
